Organism: Mus musculus
Source: ChIP-Atlas target genes
Method: ChIP-seq peaks within 1 kb of the transcription start site, averaged over public experiments; at most 1,000 genes are listed

Genes ranked by mean peak score (63):
Smg9, Mief2, Apba3, Calm3, Ino80b, Xrcc2, Ubxn1, Polr2e, Pdcd6ip, Oas1g, Nr2c2ap, Oasl1, Rab3a, Nans, Zfp583, Tia1, Nmnat3, Zfp184, Tysnd1, Tmed2, Sbno1, Polr3e, L3mbtl2, Decr1, Elovl2,
Idh3a, Ints8, Gm5134, Agk, Nptx2, Prune1, Edrf1, Spryd7, Pcbd2, Ndufs7, Grid2, Atp6v1f, Ctnnb1, Cbx1, Traf2, Rps19bp1, Brk1, Prim1, Cse1l, Acp6, Smarcc2, Cfap418, Prorsd1, Ergic3, 6430550D23Rik,
Pla2g12a, B4gat1, Pxmp4, Gramd1a, Zfp384, Gpatch3, Mrtfa, Prcc, Plxdc1, Scmh1, Rps29, Asmt, Atf7

Factor: Gtf3c4 (general transcription factor IIIC, polypeptide 4)
